# unc93b1

Organism: Homo sapiens
Source: Harmonizome dataset GeneRIF Biological Term Annotations
Set type: biological term
Association: gene-biological term associations from literature-supported statements describing functions of genes
Measurement: association by literature curation

unc-93 homolog B1 (C. elegans). This gene encodes a protein that is involved in innate and adaptive immune response by regulating toll-like receptor signaling. The encoded protein traffics nucleotide sensing toll-like receptors to the endolysosome from the endoplasmic reticulum. Deficiency of the encoded protein has been associated with herpes simplex encephalitis. [provided by RefSeq, Feb 2014] (NCBI Entrez Gene Database, 81622)

Genes (5):
- TLR3 (toll like receptor 3)
- TLR7 (toll like receptor 7)
- TLR8 (toll like receptor 8)
- TLR9 (toll like receptor 9)
- UNC93B1 (unc-93B1 regulator of TLR signaling)
